# idiopathic scoliosis

Organism: Rattus norvegicus
Source: Rat Genome Database disease ontology annotations
Evidence codes: ISO sequence orthology; ISS sequence or structural similarity

A scoliosis with no known cause.

Genes annotated directly (9):
- Ar (androgen receptor): ISO from ClinVar
- Celsr2 (cadherin, EGF LAG seven-pass G-type receptor 2): ISO from ClinVar PMID:25741868
- Chd7 (chromodomain helicase DNA binding protein 7): ISO from ClinVar PMID:25741868
- Fndc1 (fibronectin type III domain containing 1): ISO from ClinVar
- Greb1l (GREB1 like retinoic acid receptor coactivator): ISO from ClinVar PMID:25741868
- Kif7 (kinesin family member 7): ISO from ClinVar PMID:21552264
- Mapk7 (mitogen-activated protein kinase 7): ISO from ClinVar PMID:28714182
- Poc5 (POC5 centriolar protein): ISO from ClinVar
- Slc6a9 (solute carrier family 6 member 9): ISO from ClinVar PMID:28492532 | susceptibility, ISO from OMIM

Genes annotated directly: ISS from MouseDO (5):
Adgrg6, Mbtps1, Prmt5, Ptpn11, Runx3

Identifier: DOID:0060250
Parent terms: is a scoliosis
